Organism: Homo sapiens
Source: DisGeNET, all sources
Class: Neoplastic Process

Score 0.3 or more (1):
TP53

Score 0.1 to 0.3 (1):
SMARCB1

Score below 0.1, mostly text-mined (32):
RAD54L ADM CAV1 CEACAM5 NKX2-5 CCN2 FLII MSH6 IGH CXCR1 CXCR2 SMAD2 SMAD3 SMAD7 MGMT MIP MYC CXCL6 SOX2 STC1 TBX5 TGFBR2 VEGFA VIM YY1
PER2 HDAC6 PLSCR4 MIB1 MAP1LC3A CPP LINC01194

Disease: Choroid Plexus Carcinoma
UMLS: C0431109
